Organism: Homo sapiens
Source: Harmonizome dataset DisGeNET Gene-Disease Associations
Set type: disease
Association: gene-disease associations curated from genetic association studies
Measurement: genetic association by data aggregation from genome-wide association and other genetic association studies

Genes (170):
NSMF, SEMA3A, GNRHR, FGF10, GTF2IRD1, PDE5A, CGB3, PTCH2, DCAF17, TFR2, LHB, SMARCB1, TBL2, BRAF, HJV, S1PR1, WDR11, LIMK1, HSD17B3, CYP17A1, RIT1, NTN1, MEN1, SUFU, NPAP1,
POMC, CCDC141, LZTR1, MC4R, PTCH1, DAZ1, SOS2, NGF, SIX6, AR, CD274, RASA2, LAS1L, A2ML1, TYMP, CBX2, CYP19A1, RAF1, ESRRB, NRAS, NRP2, POLG, GNRH1, KAT6B, CTNNB1,
NDN, AIP, BRD2, RRM2B, MKRN3, S100A4, BECN1, ADH5, FGFR1, KISS1, LEPR, GHRH, MSTN, MAP3K1, ANK1, RAD51, SPRY4, SRY, DUSP6, SHBG, SOX2, SLC29A3, PLXND1, SNRPN, SOS1,
MAGEL2, POLD1, POLR3B, CTLA4, SRA1, DNAL4, PCSK1, HDAC8, CDH23, IL17RD, LMNA, OTX2, ELN, DHH, POU1F1, LHX4, KISS1R, DMRT1, NRP1, GGN, SEMA3E, BAZ1B, TACR3, RRAS, RBM28,
SCO2, CLIP2, GLI2, TP63, IGSF10, RAB3GAP1, PRL, GH1, HFE, FGF2, SOX3, FSHB, FLRT3, POLR3A, HERC2, PRKN, FGF8, FGF17, NEUROG3, FEZF1, RAB3GAP2, IGF1, PROP1, PMP22, TUBB3,
CSHL1, SERPINA4, CBLL2, MPZ, HESX1, VDR, TYRO3, STAR, GK, TAC3, GTF2I, NR5A1, PDGFB, SOX10, CPE, LEP, PROK2, PMM2, REV3L, RFC2, GJB2, PNPLA6, CHD7, SOX9, PTPN11,
NT5E, KRAS, NF2, ANOS1, CTDP1, WT1, AMH, NR0B1, RNF216, FGF3, ZMPSTE24, HS6ST1, FGF9, GPR101, PROKR2, DCC, MRAS, MUL1, BMP2, AXL

Gene list: Hypogonadotropic Hypogonadism
Link: https://www.disgenet.org/browser/0/1/0/C0271623
